# spinocerebellar ataxia 46

Organism: Homo sapiens
Source: Rat Genome Database disease ontology annotations
Evidence codes: IAGP association of genotype and phenotype

An autosomal dominant cerebellar ataxia that has material basis in heterozygous mutation in the PLD3 gene on chromosome 19q13.

Genes annotated directly (2):
- PLD3 (phospholipase D family member 3): IAGP from OMIM; IAGP from ClinVar PMID:25741868
- PRX (periaxin): IAGP from ClinVar PMID:25741868

Identifier: DOID:0080288
Synonyms: autosomal dominant spinocerebellar ataxia 46 with sensory axonal neuropathy; PLD3-related condition; SCA46
Parent terms: is a autosomal dominant cerebellar ataxia
